GO term: negative regulation of macrophage activation
Species: Macaca mulatta
Database: Gene Ontology annotations
Description: Any process that stops, prevents, or reduces the frequency, rate or extent of macrophage activation.
Identifier: GO:0043031
Synonyms: down regulation of macrophage activation; down-regulation of macrophage activation; downregulation of macrophage activation; negative regulation of macrophage polarization
Parent terms: is a negative regulation of leukocyte activation; is a regulation of macrophage activation
Regulates: negatively regulates macrophage activation
Child terms with annotated genes: negative regulation of microglial cell activation (6)
Aspect: biological process
Evidence codes: IBA biological aspect of ancestor; IEA electronic annotation

Genes annotated directly (1):
- BPI (bactericidal permeability increasing protein): involved in, IBA

Genes annotated directly: involved in, IEA (5):
LRFN5, FAM76B, NR1H3, CD200, VSIG4

Further genes annotated to more specific terms (6):
- SYT11 (synaptotagmin 11)
- LDLR (low density lipoprotein receptor)
- NR1D1 (nuclear receptor subfamily 1 group D member 1)
- TAFA3 (TAFA chemokine like family member 3)
- GRN (granulin precursor)
- CST7 (cystatin F)
